Gene set: RERF-LC-Ad2
Species: Homo sapiens
Database: Enrichr library DepMap CRISPR GeneDependency CellLines 2023
Set type: genes whose CRISPR knockout reduces the fitness of a cancer cell line
Resource: https://depmap.org/

Genes (178):
MARK2, MED10, CTDNEP1, TMSB10, PDZD4, STAMBP, EAF1, ATG9A, EDC4, CWC25, KIDINS220, ACOX1, OR7G2, SREBF1, BAP1, FBLIM1, ATG2A, FAF2, KLF5, PLEKHB1, PEX11B, HSD17B4, NFYA, TM7SF2, PHF12,
SMIM3, WDR26, STRC, ASS1, SLC2A1, OR4C46, TKT, SMS, PEX26, TAF5L, CASC3, TEAD1, CPAMD8, RBM23, CLCC1, FLII, GMNN, MLX, FMO1, FADD, CNOT9, ABCD1, MBTPS2, KRT79, EFR3A,
PEX6, ZFP36L1, PEX14, RNF212B, POLE3, PCNX3, PEX19, OR5B21, ICE2, SLC25A5, PRDM10, NPAS4, LRRC37A2, BRMS1, LAGE3, EXOC8, RBM10, BET1, UBE2V1, PEX5, FUBP1, YAP1, SSBP3, ARHGEF7, LEMD2,
UBA5, ARPP19, NFKBIE, KCNN1, MED25, TLN1, ENO1, PTBP1, LSM12, ACSL3, UBE2G2, NSMCE2, MT2A, AQP7, UBA6, CMIP, RBM18, ARMC5, PEX13, HOXC10, MARCHF5, UBE4B, ELOA, CNN2, XPR1,
NPEPPS, CA7, VPS54, GPI, DPY19L2, TEF, P2RY6, PLEKHM1, SETD2, USP35, KRTAP5-1, FOXO3, ENSA, SPTSSA, FAM50A, OR4A5, NFATC2IP, TRAF2, THRSP, DPY30, SMARCA2, TAF6L, PLG, GGNBP2, KCTD21,
CEBPE, SOCS5, RAB6A, OLFML3, CHTF8, LRRC32, POLE4, TCIRG1, PSMF1, TIPARP, IMPDH2, SEPHS2, TSC1, UFM1, DUXA, HSF1, NXT1, DDA1, TOX4, TMCO6, KRTAP10-9, DEPDC1, HK2, ADAM11, PABIR1,
PC, SPATA31A7, CYB5B, NUP35, CAPN5, CAMLG, GJA3, ZNF593, STRIP1, TNFAIP3, HAPSTR1, PPP6R3, KRAS, ADSS2, PEX1, RNF40, LHX5, CNOT2, ACBD5, USF2, VPS16, PSTK, KCTD14, CEPT1, CXXC1,
PPP6C, CYP2W1, CDC42EP2
